cerebrospinal fluid
Homo sapiens, Harmonizome dataset TISSUES Curated Tissue Protein Expression Evidence Scores

The serumlike fluid that circulates through the ventricles of the brain, the cavity of the spinal cord, and the subarachnoid space, functioning in shock absorption. A liquid that is comparable to serum but contains less dissolved material, that is secreted from the blood into the lateral ventricles of the brain by the choroid plexus, circulates through the ventricles to the spaces between the meninges about the brain and spinal cord, and is resorbed into the blood through the subarachnoid sinuses, and that serves chiefly to maintain uniform pressure within the brain and spinal cord. (BRENDA Tissue and Enzyme Source Ontology, BTO_0000237)

Set type: tissue
Association: protein-tissue associations by integrating evidence from manual literature curation
Measurement: association by literature curation

Genes (47):
- ORM2 (orosomucoid 2)
- A1BG (alpha-1-B glycoprotein)
- SERPINA7 (serpin family A member 7)
- C4A (complement C4A (Chido/Rodgers blood group))
- SPARCL1 (SPARC like 1)
- AHSG (alpha 2-HS glycoprotein)
- APOH (apolipoprotein H)
- IGF2 (insulin like growth factor 2)
- IGFBP2 (insulin like growth factor binding protein 2)
- PCSK1N (proprotein convertase subtilisin/kexin type 1 inhibitor)
- APP (amyloid beta precursor protein)
- TF (transferrin)
- DKK3 (dickkopf Wnt signaling pathway inhibitor 3)
- APOC3 (apolipoprotein C3)
- C4B (complement C4B (Chido/Rodgers blood group))
- CFI (complement factor I)
- SERPING1 (serpin family G member 1)
- SERPINF1 (serpin family F member 1)
- APLP1 (amyloid beta precursor like protein 1)
- ORM1 (orosomucoid 1)
- SEZ6L2 (seizure related 6 homolog like 2)
- DAG1 (dystroglycan 1)
- TNR (tenascin R)
- OGN (osteoglycin)
- CFH (complement factor H)
- APOE (apolipoprotein E)
- SERPINC1 (serpin family C member 1)
- CP (ceruloplasmin)
- TTR (transthyretin)
- PTGDS (prostaglandin D2 synthase)
- IGFBP3 (insulin like growth factor binding protein 3)
- HPX (hemopexin)
- APOD (apolipoprotein D)
- SERPINA1 (serpin family A member 1)
- BCAN (brevican)
- CLU (clusterin)
- LRG1 (leucine rich alpha-2-glycoprotein 1)
- CHGA (chromogranin A)
- HP (haptoglobin)
- F2 (coagulation factor II, thrombin)
- IGFBP6 (insulin like growth factor binding protein 6)
- KNG1 (kininogen 1)
- AFM (afamin)
- CD14 (CD14 molecule)
- CST3 (cystatin C)
- CX3CL1 (C-X3-C motif chemokine ligand 1)
- IGHA1 (immunoglobulin heavy constant alpha 1)
